Organism: Mus musculus
Source: DIANA-TarBase v9

Targets supported by HITS-CLIP (29):
Adipor1, Arhgdib, Asb2, Atxn7, Ddx3x, Dus2, Eif4g1, G6pdx, Hk1, Kif13b, Kpna4, Lrrc59, Mllt6, Myo9b, Ncf1, Osbpl8, Pex3, Plk2, Pon3, Prmt1, Raph1, Rasa3, Rnh1, Rragc, Sel1l,
Suz12, Tead1, Vps16, Wdtc1

microRNA: mmu-miR-7068-3p
